adenylate cyclase-inhibiting serotonin receptor signaling pathway
Canis lupus familiaris, Gene Ontology annotations

An adenylate cyclase-inhibiting G protein-coupled receptor signaling pathway initiated by serotonin binding to its receptor, and ending with the regulation of a downstream cellular process.

Identifier: GO:0007198
Synonyms: serotonin receptor, adenylate cyclase inhibiting pathway
Parent terms: is a adenylate cyclase-inhibiting G protein-coupled receptor signaling pathway; is a G protein-coupled serotonin receptor signaling pathway
Aspect: biological process
Evidence codes: IBA biological aspect of ancestor; IEA electronic annotation; ISS sequence or structural similarity

Genes annotated directly (8):
- HTR1D (5-hydroxytryptamine receptor 1D): involved in, IBA
- HTR1A (5-hydroxytryptamine receptor 1A): involved in, ISS; IBA
- HTR1B (5-hydroxytryptamine receptor 1B): involved in, ISS; IBA
- GNAI1 (G protein subunit alpha i1): involved in, IEA
- HTR1E (5-hydroxytryptamine receptor 1E): involved in, IBA; IEA
- A0A8I3NAA7: involved in, IBA
- HTR1F (5-hydroxytryptamine receptor 1F): involved in, IBA; IEA
- HTR5A (5-hydroxytryptamine receptor 5A): involved in, IEA
